GO term: regulation of metal ion transport
Species: Bos taurus
Database: Gene Ontology annotations
Description: Any process that modulates the frequency, rate, or extent of metal ion transport. Metal ion transport is the directed movement of metal ions, any metal ion with an electric charge, into, out of or within a cell, or between cells, by means of some agent such as a transporter or pore.
Identifier: GO:0010959
Parent terms: is a regulation of monoatomic ion transport
Regulates: regulates metal ion transport
Child terms with annotated genes: regulation of sodium ion transport (33); regulation of iron ion transport (1); regulation of potassium ion transport (23); regulation of calcium ion transport (84); regulation of zinc ion transport (2)
Aspect: biological process
Evidence codes: IEA electronic annotation

Genes annotated directly: involved in, IEA (5):
CACNA1D, P2RX4, AKAP6, NOS1, PRKCE

Further genes annotated to more specific terms (131):
CASR AFG3L2 PACSIN3 CAPN3 MS4A1 KCNQ1 CXCL11 NEDD4L CAV3 UBASH3B SCN5A CXCL9 PER1 SNTA1 CACNA2D1 GNB2 WNK3 PDPK1 CXCR3 WFS1 FCRL3 CXCL12 STIM1 NEDD4 KCNK16
CD84 GPER1 TMEM38A FXYD4 PLCG1 NKAIN3 VASP GCG F2R KCNIP4 KCNS2 CACNG1 PKD2 GRAMD2A SARAF FXYD6 MYLK KCNAB2 FXYD7 INPP5K SCN2B RANGRF PDGFRB TRPC1 COMMD1
HEPH SPG7 NKAIN2 A0AAA9TJD5 SCN3B SLC30A1 KCNAB1 ATP2A1 CRACR2A UCP2 ORAI1 PSEN2 KCNN4 JPH4 ATP1B3 FHL1 TMEM38B SLC8A1 CCL3 FXYD2 KCNG3 ANXA6 ANK2 AHCYL1 OSR1
GRM6 STIM2 KCNRG FYN HOMER3 EFHB KIF5B CACNG6 DPP6 TMX1 DHRS7C CCL2 RYR2 FKBP1B CCL5 CHP1 FXYD1 BPIFA1 A0A3Q1MR28 PLN YWHAH FKBP1A LOC783879 KCNH2 CALM
HOMER1 EPB41 CD19 CBARP MCUB ACTN2 SCN4B ATP1A1 NPPA ANXA5 WNK1 IGF1 CXCL10 PTK2B WNK4 LOC112445968 KCNS1 KCNIP3 GRIN3B FXYD5 EPO CALM2 SLC30A6 PML NKAIN1
ATP1B1 NPSR1 F2RL3 SCN1B CTNNB1 SNCA
